Organism: Aspergillus nidulans FGSC A4
Source: Gene Ontology annotations
Aspect: molecular function
Evidence codes: IBA biological aspect of ancestor

Genes annotated directly (1):
- atg8: enables, IBA

GO term: phosphatidylethanolamine binding
Binding to a phosphatidylethanolamine, a class of glycerophospholipids in which a phosphatidyl group is esterified to the hydroxyl group of ethanolamine.
Identifier: GO:0008429
Parent terms: is a phospholipid binding
